# Substance Use Disorders

Organism: Homo sapiens
Source: DisGeNET, curated associations
Class: Mental or Behavioral Dysfunction

Associated genes (115):
- DRD2 (dopamine receptor D2): score 0.40; CTD; 1 papers
- SLC6A4 (solute carrier family 6 member 4): score 0.39; CTD; 1 papers
- CNR1 (cannabinoid receptor 1): score 0.34; CTD; 3 papers
- CDH13 (cadherin 13): score 0.33; CTD; 1 papers
- FAAH (fatty acid amide hydrolase): score 0.33; CTD; 2 papers
- GRM7 (glutamate metabotropic receptor 7): score 0.31; CTD; 1 papers
- NPY (neuropeptide Y): score 0.31; CTD; 1 papers
- OPRM1 (opioid receptor mu 1): score 0.31; CTD; 1 papers
- ADARB2 (adenosine deaminase RNA specific B2 (inactive)): score 0.30; CTD; 1 papers
- ATP1B1 (ATPase Na+/K+ transporting subunit beta 1): score 0.30; CTD; 1 papers
- CFTR (CF transmembrane conductance regulator): score 0.30; CTD; 1 papers
- CHRM2 (cholinergic receptor muscarinic 2): score 0.30; CTD; 1 papers
- CHRNA5 (cholinergic receptor nicotinic alpha 5 subunit): score 0.30; CTD; 1 papers
- CYP2D6 (cytochrome P450 family 2 subfamily D member 6 (gene/pseudogene)): score 0.30; CTD; 1 papers
- DDX1 (DEAD-box helicase 1): score 0.30; CTD; 1 papers
- DNAH8 (dynein axonemal heavy chain 8): score 0.30; CTD; 1 papers
- DOCK1 (dedicator of cytokinesis 1): score 0.30; CTD; 1 papers
- DSCAM (DS cell adhesion molecule): score 0.30; CTD; 1 papers
- EHHADH (enoyl-CoA hydratase and 3-hydroxyacyl CoA dehydrogenase): score 0.30; CTD; 1 papers
- ETV6 (ETS variant transcription factor 6): score 0.30; CTD; 1 papers
- FHIT (fragile histidine triad diadenosine triphosphatase): score 0.30; CTD; 1 papers
- GRIA4 (glutamate ionotropic receptor AMPA type subunit 4): score 0.30; CTD; 1 papers
- GRIK2 (glutamate ionotropic receptor kainate type subunit 2): score 0.30; CTD; 1 papers
- GRM5 (glutamate metabotropic receptor 5): score 0.30; CTD; 1 papers
- INSR (insulin receptor): score 0.30; CTD; 1 papers
- AFF3 (ALF transcription elongation factor 3): score 0.30; CTD; 1 papers
- ABLIM1 (actin binding LIM protein 1): score 0.30; CTD; 1 papers
- MSRA (methionine sulfoxide reductase A): score 0.30; CTD; 1 papers
- MYO6 (myosin VI): score 0.30; CTD; 1 papers
- NRCAM (neuronal cell adhesion molecule): score 0.30; CTD; 1 papers
- OPRD1 (opioid receptor delta 1): score 0.30; CTD; 2 papers
- PBX1 (PBX homeobox 1): score 0.30; CTD; 1 papers
- PDE1C (phosphodiesterase 1C): score 0.30; CTD; 1 papers
- PMAIP1 (phorbol-12-myristate-13-acetate-induced protein 1): score 0.30; CTD; 1 papers
- PRKCE (protein kinase C epsilon): score 0.30; CTD; 1 papers
- PRKCH (protein kinase C eta): score 0.30; CTD; 1 papers
- QSOX1 (quiescin sulfhydryl oxidase 1): score 0.30; CTD; 1 papers
- RAD51B (RAD51 paralog B): score 0.30; CTD; 1 papers
- SLC10A2 (solute carrier family 10 member 2): score 0.30; CTD; 1 papers
- SLC22A3 (solute carrier family 22 member 3): score 0.30; CTD; 1 papers
- EIPR1 (EARP complex and GARP complex interacting protein 1): score 0.30; CTD; 1 papers
- CSRP3 (cysteine and glycine rich protein 3): score 0.30; CTD; 1 papers
- BCAR3 (BCAR3 adaptor protein, NSP family member): score 0.30; CTD; 1 papers
- MKNK1 (MAPK interacting serine/threonine kinase 1): score 0.30; CTD; 1 papers
- PRPF4 (pre-mRNA splicing tri-snRNP complex factor PRPF4): score 0.30; CTD; 1 papers
- PIWIL1 (piwi like RNA-mediated gene silencing 1): score 0.30; CTD; 1 papers
- NRXN3 (neurexin 3): score 0.30; CTD; 1 papers
- AKAP7 (A-kinase anchoring protein 7): score 0.30; CTD; 1 papers
- CXCL14 (C-X-C motif chemokine ligand 14): score 0.30; CTD; 1 papers
- CHD1L (chromodomain helicase DNA binding protein 1 like): score 0.30; CTD; 1 papers
- SLK (STE20 like kinase): score 0.30; CTD; 1 papers
- FARP1 (FERM, ARH/RhoGEF and pleckstrin domain protein 1): score 0.30; CTD; 1 papers
- PATJ (PATJ crumbs cell polarity complex component): score 0.30; CTD; 1 papers
- ABCC4 (ATP binding cassette subfamily C member 4 (PEL blood group)): score 0.30; CTD; 1 papers
- KLF12 (KLF transcription factor 12): score 0.30; CTD; 1 papers
- PLA2R1 (phospholipase A2 receptor 1): score 0.30; CTD; 1 papers
- LIMCH1 (LIM and calponin homology domains 1): score 0.30; CTD; 1 papers
- SAMD4A (sterile alpha motif domain containing 4A): score 0.30; CTD; 1 papers
- XPO6 (exportin 6): score 0.30; CTD; 1 papers
- FKBP15 (FKBP prolyl isomerase family member 15): score 0.30; CTD; 1 papers
- SYNE1 (spectrin repeat containing nuclear envelope protein 1): score 0.30; CTD; 1 papers
- RHBDD3 (rhomboid domain containing 3): score 0.30; CTD; 1 papers
- TIAM2 (TIAM Rac1 associated GEF 2): score 0.30; CTD; 1 papers
- FAM184B (family with sequence similarity 184 member B): score 0.30; CTD; 1 papers
- CTNNA3 (catenin alpha 3): score 0.30; CTD; 1 papers
- CD274 (CD274 molecule): score 0.30; CTD; 1 papers
- NME7 (NME/NM23 family member 7): score 0.30; CTD; 1 papers
- POLR1D (RNA polymerase I and III subunit D): score 0.30; CTD; 1 papers
- SLC45A2 (solute carrier family 45 member 2): score 0.30; CTD; 1 papers
- MPC1 (mitochondrial pyruvate carrier 1): score 0.30; CTD; 1 papers
- CHCHD3 (coiled-coil-helix-coiled-coil-helix domain containing 3): score 0.30; CTD; 1 papers
- APPL2 (adaptor protein, phosphotyrosine interacting with PH domain and leucine zipper 2): score 0.30; CTD; 1 papers
- CCDC91 (coiled-coil domain containing 91): score 0.30; CTD; 1 papers
- PACS1 (phosphofurin acidic cluster sorting protein 1): score 0.30; CTD; 1 papers
- FRMD4A (FERM domain containing 4A): score 0.30; CTD; 1 papers
- WDR11 (WD repeat domain 11): score 0.30; CTD; 1 papers
- PARVA (parvin alpha): score 0.30; CTD; 1 papers
- MYO5C (myosin VC): score 0.30; CTD; 1 papers
- TENM2 (teneurin transmembrane protein 2): score 0.30; CTD; 1 papers
- GBA3 (glucosylceramidase beta 3 (gene/pseudogene)): score 0.30; CTD; 1 papers
- XYLT1 (xylosyltransferase 1): score 0.30; CTD; 1 papers
- CSMD1 (CUB and Sushi multiple domains 1): score 0.30; CTD; 1 papers
- CDCP1 (CUB domain containing protein 1): score 0.30; CTD; 1 papers
- PCDH15 (protocadherin related 15): score 0.30; CTD; 1 papers
- FAM184A (family with sequence similarity 184 member A): score 0.30; CTD; 1 papers
- ZNF385D (zinc finger protein 385D): score 0.30; CTD; 1 papers
- TTC21B (tetratricopeptide repeat domain 21B): score 0.30; CTD; 1 papers
- THSD4 (thrombospondin type 1 domain containing 4): score 0.30; CTD; 1 papers
- SEMA6D (semaphorin 6D): score 0.30; CTD; 1 papers
- CSRNP3 (cysteine and serine rich nuclear protein 3): score 0.30; CTD; 1 papers
- ZNF606 (zinc finger protein 606): score 0.30; CTD; 1 papers
- FHOD3 (formin homology 2 domain containing 3): score 0.30; CTD; 1 papers
- COLEC12 (collectin subfamily member 12): score 0.30; CTD; 1 papers
- LRMDA (leucine rich melanocyte differentiation associated): score 0.30; CTD; 1 papers
- RTL6 (retrotransposon Gag like 6): score 0.30; CTD; 1 papers
- HYCC1 (hyccin PI4KA lipid kinase complex subunit 1): score 0.30; CTD; 1 papers
- AGBL4 (AGBL carboxypeptidase 4): score 0.30; CTD; 1 papers
- ZNF804A (zinc finger protein 804A): score 0.30; CTD; 1 papers
- CADPS2 (calcium dependent secretion activator 2): score 0.30; CTD; 1 papers
- SLC2A13 (solute carrier family 2 member 13): score 0.30; CTD; 1 papers
- XKR4 (XK related 4): score 0.30; CTD; 1 papers
- CSMD3 (CUB and Sushi multiple domains 3): score 0.30; CTD; 1 papers
- ANO4 (anoctamin 4): score 0.30; CTD; 1 papers
- BPIFA2 (BPI fold containing family A member 2): score 0.30; CTD; 1 papers
- MACROD2 (mono-ADP ribosylhydrolase 2): score 0.30; CTD; 1 papers
- MPP7 (MAGUK p55 scaffold protein 7): score 0.30; CTD; 1 papers
- SPMIP5 (sperm microtubule inner protein 5): score 0.30; CTD; 1 papers
- LDLRAD3 (low density lipoprotein receptor class A domain containing 3): score 0.30; CTD; 1 papers
- OR51E1 (olfactory receptor family 51 subfamily E member 1): score 0.30; CTD; 1 papers
- C19orf18 (chromosome 19 open reading frame 18): score 0.30; CTD; 1 papers
- ZNF366 (zinc finger protein 366): score 0.30; CTD; 1 papers
- CERS6 (ceramide synthase 6): score 0.30; CTD; 1 papers
- HSPA12A (heat shock protein family A (Hsp70) member 12A): score 0.30; CTD; 1 papers
- TMPRSS7 (transmembrane serine protease 7): score 0.30; CTD; 1 papers
- C5orf63 (chromosome 5 open reading frame 63): score 0.30; CTD; 1 papers

UMLS: C0038586
